microRNA set: type B pancreatic cell development (GO:0003323)
Species: Homo sapiens
Database: miEAA, GO Annotations indirect mature

microRNAs (212):
hsa-miR-216b-5p, hsa-miR-4291, hsa-miR-195-3p, hsa-miR-4310, hsa-miR-371b-5p, hsa-miR-4717-5p, hsa-miR-335-5p, hsa-miR-153-5p, hsa-miR-616-5p, hsa-miR-5003-5p, hsa-miR-411-5p, hsa-miR-4643, hsa-miR-4753-3p, hsa-miR-4326, hsa-miR-6871-3p, hsa-miR-892b, hsa-miR-15a-5p, hsa-miR-551b-5p, hsa-miR-2682-5p, hsa-miR-3667-3p, hsa-miR-8485, hsa-miR-888-5p, hsa-miR-3688-5p, hsa-miR-214-5p, hsa-miR-541-5p,
hsa-miR-22-3p, hsa-miR-1244, hsa-miR-4256, hsa-miR-29a-3p, hsa-miR-2054, hsa-miR-4724-5p, hsa-miR-29b-3p, hsa-miR-506-3p, hsa-miR-6505-5p, hsa-miR-1298-5p, hsa-miR-548c-3p, hsa-miR-644a, hsa-miR-34b-3p, hsa-miR-548v, hsa-miR-449a, hsa-miR-147a, hsa-miR-372-5p, hsa-miR-103a-3p, hsa-miR-4647, hsa-miR-216b-3p, hsa-miR-4426, hsa-miR-3685, hsa-miR-384, hsa-miR-342-3p, hsa-miR-378a-3p,
hsa-miR-502-3p, hsa-miR-302f, hsa-miR-3915, hsa-miR-185-5p, hsa-miR-6740-5p, hsa-miR-5195-3p, hsa-miR-21-5p, hsa-miR-6132, hsa-miR-3941, hsa-miR-329-3p, hsa-miR-6838-5p, hsa-miR-140-3p, hsa-miR-155-5p, hsa-miR-7853-5p, hsa-miR-603, hsa-miR-5739, hsa-miR-6761-5p, hsa-miR-7157-5p, hsa-miR-8082, hsa-miR-194-5p, hsa-miR-4491, hsa-miR-3619-5p, hsa-miR-30a-3p, hsa-miR-1266-3p, hsa-miR-670-3p,
hsa-miR-491-5p, hsa-miR-107, hsa-miR-34a-5p, hsa-miR-3928-3p, hsa-miR-29c-3p, hsa-miR-761, hsa-miR-138-5p, hsa-miR-4753-5p, hsa-miR-548n, hsa-miR-424-5p, hsa-miR-621, hsa-miR-204-5p, hsa-miR-7154-3p, hsa-miR-512-5p, hsa-miR-6809-3p, hsa-miR-1-5p, hsa-miR-34a-3p, hsa-miR-4750-3p, hsa-miR-1-3p, hsa-miR-501-3p, hsa-miR-766-5p, hsa-miR-885-3p, hsa-miR-15b-5p, hsa-miR-193b-3p, hsa-miR-5197-5p,
hsa-miR-200a-3p, hsa-miR-199a-5p, hsa-miR-214-3p, hsa-miR-8054, hsa-miR-7855-5p, hsa-miR-891a-3p, hsa-miR-498-5p, hsa-miR-301a-5p, hsa-miR-203a-5p, hsa-miR-7847-3p, hsa-miR-205-5p, hsa-miR-412-3p, hsa-miR-30a-5p, hsa-miR-105-5p, hsa-let-7i-5p, hsa-miR-219a-2-3p, hsa-miR-129-5p, hsa-miR-3663-3p, hsa-miR-129-2-3p, hsa-miR-221-3p, hsa-miR-6894-5p, hsa-miR-5091, hsa-miR-340-5p, hsa-miR-6868-5p, hsa-let-7a-5p,
hsa-miR-4761-5p, hsa-miR-130b-3p, hsa-miR-3159, hsa-miR-191-5p, hsa-miR-646, hsa-miR-4657, hsa-miR-449c-5p, hsa-miR-4680-3p, hsa-miR-20b-5p, hsa-miR-452-5p, hsa-miR-208a-5p, hsa-miR-624-5p, hsa-miR-6801-5p, hsa-miR-942-5p, hsa-miR-548k, hsa-miR-504-5p, hsa-miR-6821-3p, hsa-miR-195-5p, hsa-miR-513c-3p, hsa-miR-561-5p, hsa-miR-3922-5p, hsa-miR-371a-5p, hsa-miR-500b-3p, hsa-miR-8064, hsa-miR-218-5p,
hsa-let-7b-5p, hsa-miR-1179, hsa-miR-513a-3p, hsa-miR-494-3p, hsa-miR-183-3p, hsa-miR-497-5p, hsa-miR-26b-5p, hsa-miR-615-3p, hsa-miR-4693-3p, hsa-miR-1236-3p, hsa-miR-6515-3p, hsa-miR-5587-5p, hsa-miR-449b-5p, hsa-miR-6757-3p, hsa-miR-491-3p, hsa-miR-1972, hsa-miR-4662b, hsa-miR-6790-3p, hsa-miR-3606-3p, hsa-miR-7849-3p, hsa-miR-137-3p, hsa-miR-548av-5p, hsa-miR-27b-5p, hsa-miR-208b-5p, hsa-miR-26a-5p,
hsa-miR-34b-5p, hsa-miR-362-3p, hsa-miR-16-5p, hsa-miR-301b-5p, hsa-miR-211-5p, hsa-miR-4714-5p, hsa-miR-1303, hsa-miR-3138, hsa-miR-6716-3p, hsa-miR-3130-5p, hsa-miR-4534, hsa-miR-3613-5p, hsa-miR-320a-3p, hsa-miR-922, hsa-miR-3671, hsa-miR-302b-5p, hsa-miR-4482-5p, hsa-miR-765, hsa-miR-145-5p, hsa-miR-373-5p, hsa-miR-203a-3p, hsa-miR-7152-5p, hsa-miR-302d-5p, hsa-miR-155-3p, hsa-miR-767-5p,
hsa-miR-587, hsa-miR-338-3p, hsa-miR-187-5p, hsa-miR-302c-5p, hsa-miR-34c-5p, hsa-miR-124-3p, hsa-miR-222-3p, hsa-miR-5682, hsa-miR-6782-3p, hsa-miR-607, hsa-miR-3911, hsa-miR-6836-5p
